# Grhl1

Organism: Mus musculus
Source: miEAA, miRTarBase mature

microRNAs (4):
- mmu-miR-3065-5p
- mmu-miR-340-5p
- mmu-miR-490-5p
- mmu-miR-9-5p
